microRNA set: SALL1
Species: Homo sapiens
Database: miEAA, NPInter mature

microRNAs (99):
- hsa-miR-103a-2-5p
- hsa-miR-106a-3p
- hsa-miR-106b-3p
- hsa-miR-107
- hsa-miR-1236-3p
- hsa-miR-124-3p
- hsa-miR-1245a
- hsa-miR-1257
- hsa-miR-1305
- hsa-miR-130a-3p
- hsa-miR-132-3p
- hsa-miR-138-2-3p
- hsa-miR-141-3p
- hsa-miR-15a-3p
- hsa-miR-15b-3p
- hsa-miR-16-1-3p
- hsa-miR-17-3p
- hsa-miR-181a-2-3p
- hsa-miR-183-3p
- hsa-miR-186-3p
- hsa-miR-1910-5p
- hsa-miR-194-5p
- hsa-miR-195-3p
- hsa-miR-200a-3p
- hsa-miR-2053
- hsa-miR-2054
- hsa-miR-208a-3p
- hsa-miR-208b-3p
- hsa-miR-20a-3p
- hsa-miR-20b-3p
- hsa-miR-2115-3p
- hsa-miR-212-3p
- hsa-miR-22-3p
- hsa-miR-2278
- hsa-miR-29a-3p
- hsa-miR-29b-2-5p
- hsa-miR-29c-3p
- hsa-miR-300
- hsa-miR-3065-3p
- hsa-miR-3133
- hsa-miR-3144-3p
- hsa-miR-3145-3p
- hsa-miR-3149
- hsa-miR-3152-3p
- hsa-miR-3161
- hsa-miR-3174
- hsa-miR-335-3p
- hsa-miR-338-3p
- hsa-miR-33a-3p
- hsa-miR-372-3p
- hsa-miR-374b-3p
- hsa-miR-379-3p
- hsa-miR-381-3p
- hsa-miR-383-5p
- hsa-miR-409-3p
- hsa-miR-411-3p
- hsa-miR-424-3p
- hsa-miR-4252
- hsa-miR-4282
- hsa-miR-4289
- hsa-miR-4310
- hsa-miR-455-3p
- hsa-miR-488-3p
- hsa-miR-495-3p
- hsa-miR-496
- hsa-miR-497-3p
- hsa-miR-499a-3p
- hsa-miR-503-5p
- hsa-miR-506-3p
- hsa-miR-508-3p
- hsa-miR-512-3p
- hsa-miR-515-3p
- hsa-miR-519a-3p
- hsa-miR-519b-3p
- hsa-miR-519c-3p
- hsa-miR-519d-3p
- hsa-miR-519e-3p
- hsa-miR-520g-3p
- hsa-miR-520h
- hsa-miR-526b-3p
- hsa-miR-548l
- hsa-miR-548o-3p
- hsa-miR-548t-5p
- hsa-miR-579-3p
- hsa-miR-587
- hsa-miR-624-3p
- hsa-miR-628-3p
- hsa-miR-629-3p
- hsa-miR-641
- hsa-miR-643
- hsa-miR-646
- hsa-miR-6838-5p
- hsa-miR-7-1-3p
- hsa-miR-7-2-3p
- hsa-miR-711
- hsa-miR-744-3p
- hsa-miR-875-3p
- hsa-miR-921
- hsa-miR-93-3p
